Organism: Xenopus laevis
Source: Gene Ontology annotations
Aspect: molecular function
Evidence codes: IEA electronic annotation

Genes annotated directly (2):
- pdxk.L: enables, IEA
- pdxk.S: enables, IEA

GO term: pyridoxal kinase activity
Catalysis of the reaction: ATP + pyridoxal = ADP + pyridoxal 5'-phosphate.
Identifier: GO:0008478
Parent terms: is a kinase activity; is a phosphotransferase activity, alcohol group as acceptor
